Gene set: Selenoamino Acid Metabolism R-HSA-2408522
Species: Homo sapiens
Database: Enrichr library Reactome 2022
Set type: genes taking part in a curated pathway
Resource: https://reactome.org/download-data

Genes (114):
- AHCY (adenosylhomocysteinase)
- AIMP1 (aminoacyl tRNA synthetase complex interacting multifunctional protein 1)
- AIMP2 (aminoacyl tRNA synthetase complex interacting multifunctional protein 2)
- DARS1 (aspartyl-tRNA synthetase 1)
- EEF1E1 (eukaryotic translation elongation factor 1 epsilon 1)
- EEFSEC (eukaryotic elongation factor, selenocysteine-tRNA specific)
- EPRS1 (glutamyl-prolyl-tRNA synthetase 1)
- FAU (FAU ubiquitin like and ribosomal protein S30 fusion)
- GNMT (glycine N-methyltransferase)
- GSR (glutathione-disulfide reductase)
- HNMT (histamine N-methyltransferase)
- IARS1 (isoleucyl-tRNA synthetase 1)
- INMT (indolethylamine N-methyltransferase)
- KARS1 (lysyl-tRNA synthetase 1)
- LARS1 (leucyl-tRNA synthetase 1)
- LOC102724560 (cystathionine beta-synthase like)
- MARS1 (methionyl-tRNA synthetase 1)
- MAT1A (methionine adenosyltransferase 1A)
- MRPL13 (mitochondrial ribosomal protein L13)
- NNMT (nicotinamide N-methyltransferase)
- PAPSS1 (3'-phosphoadenosine 5'-phosphosulfate synthase 1)
- PAPSS2 (3'-phosphoadenosine 5'-phosphosulfate synthase 2)
- PSTK (phosphoseryl-tRNA kinase)
- QARS1 (glutaminyl-tRNA synthetase 1)
- RARS1 (arginyl-tRNA synthetase 1)
- RPL10A (ribosomal protein L10a)
- RPL10L (ribosomal protein L10 like)
- RPL11 (ribosomal protein L11)
- RPL12 (ribosomal protein L12)
- RPL13A (ribosomal protein L13a)
- RPL14 (ribosomal protein L14)
- RPL15 (ribosomal protein L15)
- RPL18 (ribosomal protein L18)
- RPL18A (ribosomal protein L18a)
- RPL19 (ribosomal protein L19)
- RPL21 (ribosomal protein L21)
- RPL22 (ribosomal protein L22)
- RPL22L1 (ribosomal protein L22 like 1)
- RPL23 (ribosomal protein L23)
- RPL23A (ribosomal protein L23a)
- RPL26 (ribosomal protein L26)
- RPL26L1 (ribosomal protein L26 like 1)
- RPL27 (ribosomal protein L27)
- RPL27A (ribosomal protein L27a)
- RPL28 (ribosomal protein L28)
- RPL29 (ribosomal protein L29)
- RPL3 (ribosomal protein L3)
- RPL30 (ribosomal protein L30)
- RPL31 (ribosomal protein L31)
- RPL32 (ribosomal protein L32)
- RPL34 (ribosomal protein L34)
- RPL35 (ribosomal protein L35)
- RPL35A (ribosomal protein L35a)
- RPL36 (ribosomal protein L36)
- RPL36A (ribosomal protein L36a)
- RPL36AL (ribosomal protein L36a like)
- RPL37 (ribosomal protein L37)
- RPL37A (ribosomal protein L37a)
- RPL38 (ribosomal protein L38)
- RPL39 (ribosomal protein L39)
- RPL39L (ribosomal protein L39 like)
- RPL3L (ribosomal protein L3 like)
- RPL4 (ribosomal protein L4)
- RPL41 (ribosomal protein L41)
- RPL5 (ribosomal protein L5)
- RPL6 (ribosomal protein L6)
- RPL7 (ribosomal protein L7)
- RPL7A (ribosomal protein L7a)
- RPL8 (ribosomal protein L8)
- RPL9 (ribosomal protein L9)
- RPLP0 (ribosomal protein lateral stalk subunit P0)
- RPLP1 (ribosomal protein lateral stalk subunit P1)
- RPLP2 (ribosomal protein lateral stalk subunit P2)
- RPS10 (ribosomal protein S10)
- RPS11 (ribosomal protein S11)
- RPS12 (ribosomal protein S12)
- RPS13 (ribosomal protein S13)
- RPS14 (ribosomal protein S14)
- RPS15 (ribosomal protein S15)
- RPS15A (ribosomal protein S15a)
- RPS16 (ribosomal protein S16)
- RPS17 (ribosomal protein S17)
- RPS19 (ribosomal protein S19)
- RPS2 (ribosomal protein S2)
- RPS20 (ribosomal protein S20)
- RPS21 (ribosomal protein S21)
- RPS23 (ribosomal protein S23)
- RPS24 (ribosomal protein S24)
- RPS25 (ribosomal protein S25)
- RPS27 (ribosomal protein S27)
- RPS27A (ribosomal protein S27a)
- RPS27L (ribosomal protein S27 like)
- RPS28 (ribosomal protein S28)
- RPS29 (ribosomal protein S29)
- RPS3 (ribosomal protein S3)
- RPS3A (ribosomal protein S3A)
- RPS4X (ribosomal protein S4 X-linked)
- RPS4Y1 (ribosomal protein S4 Y-linked 1)
- RPS4Y2 (ribosomal protein S4 Y-linked 2)
- RPS5 (ribosomal protein S5)
- RPS6 (ribosomal protein S6)
- RPS7 (ribosomal protein S7)
- RPS8 (ribosomal protein S8)
- RPS9 (ribosomal protein S9)
- RPSA (ribosomal protein SA)
- RSL24D1 (ribosomal L24 domain containing 1)
- SARS1 (seryl-tRNA synthetase 1)
- SCLY (selenocysteine lyase)
- SECISBP2 (SECIS binding protein 2)
- SEPHS2 (selenophosphate synthetase 2)
- SEPSECS (Sep (O-phosphoserine) tRNA:Sec (selenocysteine) tRNA synthase)
- TXNRD1 (thioredoxin reductase 1)
- UBA52 (ubiquitin A-52 residue ribosomal protein fusion product 1)
- VSIG2 (V-set and immunoglobulin domain containing 2)
